Relations of Homo sapiens BCAM in MSigDB transcription factor motif sets, through Pathway Commons

BCAM has its expression controlled by GCM1; HNF1A; MAZ; NR2F2; PITX2; STAT3; TCF3; TEAD1; TP53; VDR.